protoporphyrin ferrochelatase activity
Macaca mulatta, Gene Ontology annotations

Catalysis of the reaction: heme B (protoheme) + H+ = Fe(2+) + protoporphyrin IX.

Identifier: GO:0004325
Synonyms: ferro-protoporphyrin chelatase activity; protoheme ferro-lyase (protoporphyrin-forming); protoheme ferro-lyase activity; protoheme ferrolyase activity
Parent terms: is a lyase activity
Aspect: molecular function
Evidence codes: IBA biological aspect of ancestor; IEA electronic annotation

Genes annotated directly (1):
- FECH (ferrochelatase): enables, IEA; IBA
